Organism: Caenorhabditis elegans
Source: WormBase phenotype annotations

Genes whose perturbation gives this phenotype (1):
- tbc-8 (Rab GTPase-activating protein tbc-8): (allele) WBPaper00041154; (RNAi) WBPaper00041154

Further genes annotated to more specific terms (9):
aak-2, casy-1, slo-2, snb-1, snt-1, unc-13, unc-26, unc-31, unc-57

Phenotype: exocytosis variant
Variations in the process of secretion by a cell that results in the release of intracellular molecules (e.g. hormones, matrix proteins) contained within a membrane-bounded vesicle by fusion of the vesicle with the plasma membrane of a cell, compared to control.
Identifier: WBPhenotype:0000728
Parent terms: is a cell secretion variant; is a vesicle trafficking variant
Child terms with annotated genes: synaptic vesicle exocytosis variant (7); dense core vesicle exocytosis variant (2)
